# endopeptidase inhibitor activity

Organism: Drosophila melanogaster
Source: Gene Ontology annotations
Aspect: molecular function
Evidence codes: IBA biological aspect of ancestor; IDA direct assay; IEA electronic annotation

Binds to and stops, prevents or reduces the activity of an endopeptidase.

Genes annotated directly (2):
- Reck (Reversion-inducing-cysteine-rich protein with kazal motifs): enables, IBA
- REG (Proteasome regulator gamma): enables, IDA PMID:11027688

Genes annotated directly: enables, IEA (39):
Acp24A4, axo, CG10031, CG13748, CG14298, CG15418, CG16704, CG16713, CG17380, CG17739, CG2816, CG30203, CG31515, CG31609, CG31777, CG34276, CG3513, CG3604, CG42464, CG42537, CG42538, CG42713, CG42716, CG42717, CG42827,
CG42828, CG43165, CG43350, fat-spondin, IM33, Mcr, PI31, Sfp24Ba, Sfp24Bc, Sfp24Bd, Tep1, Tep2, Tep3, Tep4

Further genes annotated to more specific terms (72):
- Sfp23F (Seminal fluid protein 23F)
- CG7695 (uncharacterized protein)
- Spn47C (Serpin 47C)
- cer (crammer)
- CG12716 (uncharacterized protein)
- Spn53F (Serpin 53F)
- Spn43Ab (Serpin 43Ab)
- CG42465 (uncharacterized protein)
- CG43703 (uncharacterized protein)
- Oatp26F (Organic anion transporting polypeptide 26F)
- CG15369 (uncharacterized protein)
- CG45011 (uncharacterized protein)
- CG15721 (uncharacterized protein)
- CG42486 (uncharacterized protein)
- CG43145 (uncharacterized protein)
- Oatp58Dc (Organic anion transporting polypeptide 58Dc)
- Diap2 (Death-associated inhibitor of apoptosis 2)
- Spn55B (Serpin 55B)
- Spn42Db (Serpin 42Db)
- CG31313 (uncharacterized protein)
- CG31704 (uncharacterized protein)
- Spn28Dc (Serpin 28Dc)
- Fs (Follistatin)
- Spn38F (Serpin 38F)
- Spn28B (Serpin 28B)
- Spn88Eb (Serpin 88Eb)
- Spn28F (Serpin 28F)
- Timp (Tissue inhibitor of metalloproteases)
- Sfp33A3 (Seminal fluid protein 33A3)
- CG42467 (uncharacterized protein)
- CG31778 (uncharacterized protein)
- CG42823 (uncharacterized protein)
- Spn27A (Serpin 27A)
- Spn88Ea (Serpin 88Ea)
- Ppn (Papilin)
- Oatp33Eb (Organic anion transporting polypeptide 33Eb)
- Spn42Dd (Serpin 42Dd)
- CG42798 (uncharacterized protein)
- CG45012 (uncharacterized protein)
- Sfp24C1 (Seminal fluid protein 24C1)
- Kaz1-ORFB (Kaz1-ORFB)
- nec (necrotic)
- CG34280 (uncharacterized protein)
- Oatp33Ea (Organic anion transporting polypeptide 33Ea)
- Spn77Ba (Serpin 77Ba)
- Diap1 (Death-associated inhibitor of apoptosis 1)
- Spn75F (Serpin 75F)
- CG32354 (uncharacterized protein)
- Sfp24Bb (Seminal fluid protein 24Bb)
- Spn43Aa (Serpin 43Aa)
- magu (magu)
- CG44008 (uncharacterized protein)
- Spn42De (Serpin 42De)
- CG8066 (uncharacterized protein)
- CG34454 (uncharacterized protein)
- Cow (Carrier of Wingless)
- Oatp30B (Organic anion transporting polypeptide 30B)
- CG30046 (uncharacterized protein)
- Spn43Ad (Serpin 43Ad)
- Spn42Da (Serpin 42Da)
- Cys (Cystatin-like)
- CG42460 (uncharacterized protein)
- Oatp58Da (Organic anion transporting polypeptide 58Da)
- CG7906 (uncharacterized protein)
- Kaz-m1 (Kazal-type protease inhibitor m1)
- CG13694 (uncharacterized protein)
- CG1077 (uncharacterized protein)
- Spn42Dc (Serpin 42Dc)
- CG14933 (uncharacterized protein)
- Spn28Da (Serpin 28Da)
- Acp62F (Accessory gland protein 62F)
- CG5639 (uncharacterized protein)

Identifier: GO:0004866
Parent terms: is a peptidase inhibitor activity; is a endopeptidase regulator activity
Child terms with annotated genes: serine-type endopeptidase inhibitor activity (98); cysteine-type endopeptidase inhibitor activity (8); metalloendopeptidase inhibitor activity (6)
